Relations of Homo sapiens GLYAT in curated interaction databases, through Pathway Commons

GLYAT interacts with GPRASP1 (BioGRID/HPRD) [PMID 16169070]; HNF4A (BIND) [PMID 14988562]; KRTAP10-8 (IntAct/BioGRID) [PMID 25416956]; NBPF19 (BioGRID) [PMID 32296183]; NOTCH2NLA (IntAct/BioGRID) [PMID 25416956, 32296183]; NOTCH2NLC (IntAct) [PMID 32296183]; PTN (IntAct/BioGRID/HPRD) [PMID 16169070]; RBM48 (IntAct/BioGRID/HPRD) [PMID 16169070]; VOPP1 (IntAct) [PMID 16169070].